Organism: Homo sapiens
Source: miEAA, NPInter mature

microRNAs (3):
hsa-miR-33a-3p, hsa-miR-455-3p, hsa-miR-33b-3p

microRNA set: NONHSAG052206
